Organism: Mus musculus (genes given as human orthologs)
Source: Harmonizome dataset Allen Brain Atlas Adult Mouse Brain Tissue Gene Expression Profiles
Set type: tissue
Association: gene-tissue associations by differential expression of gene across tissues
Measurement: gene expression by in situ hybridization

High expression (530):
ATP5MF-PTCD1, RPS6KA4, SERPINA9, SH2D5, KAZN, POU3F4, REM2, SCMH1, CHMP1B, TOMM70, AKAP1, GRM3, STARD5, CLIP4, SPTBN4, PRKAR2B, TACR1, SPATA13, RARB, STK26, PENK, COL6A1, GABRG3, OR5A1, TTLL10,
GNAL, CCDC187, TMTC4, ADORA2A, KCNA4, PARD3, GPR6, MAN2B1, PPP1R1B, PTPN5, DRD1, TBC1D8, LZTS3, CALN1, KCNQ5, GUCY1A1, GPRIN3, ELAPOR1, PAPOLB, SLC22A1, SLPI, HYAL2, CHST15, CNTNAP2, CHUK,
VWC2L, ZSWIM6, TESC, MCHR1, NETO1, CACNA2D3, FLRT3, SOX8, PDYN, PARP3, RGS2, RNASEL, SAMD12, TRERF1, RPS6KA5, CHRM4, PPP2R2A, GPANK1, AFG1L, EFHC2, RXRG, SMPD3, ZFYVE21, PDE7B, RGS9,
CA11, GNG7, ABLIM2, GPR83, DRD2, NUP93, ELMOD1, ST8SIA3, CDHR3, SPACA1, TRAIP, OSBPL8, LRRTM3, SERTAD4, SLC39A2, NPHP1, SLC34A3, PHACTR1, RAB40B, IVNS1ABP, SLC41A1, CDK4, DGKB, WDR4, METTL9,
PPP1R2, GNB4, DLX6, SPOCK3, ADCY5, PCMTD1, INF2, KCNJ2, FHIP2B, RASD2, MBNL2, MAP2K1, RASGRP2, PHKA1, TRIM50, DCAF13, MELK, SMAD4, CCNA2, SNX25, PPP3CA, ACTN1, STRN, CRYBG3, GTF3C1,
TPST1, GRM7, SRSF7, GSG1L, JCAD, DRD3, CBR3, PDE10A, ARHGAP10, RIC8B, IPPK, NRG2, KDM3A, KLHL7, ALCAM, PLCL2, LPL, BBS10, BCL11B, MYT1L, WDR17, GPR88, KCNK2, OR11A1, BCR,
SH3RF2, CPNE5, MDH1B, TENT2, CA12, WFS1, HMBS, SPEG, NANOS1, WNT2, PRKCH, MOB1A, FCHO1, SRM, MAN1A1, VWA2, RGS20, ENTPD1, SMARCD3, CCDC9B, AP1S1, DZIP1L, SYTL5, ADISSP, FAM110B,
PTTG1IP, RNPEP, LILRB4, CDK17, HTR1B, TRIM21, CDC42EP3, TRIP6, SYNDIG1L, KCNIP2, PPP1R7, SMG5, FAM171A1, TTC29, KCNA5, DGAT2, ROBO1, ADAM12, PGPEP1L, TMEM88, CRISP2, HNRNPC, OR8I2, SLMAP, PMEL,
MCCC2, TAC1, SMARCA1, PLS1, HIRIP3, SLC35E1, ERLIN1, CPSF3, PPP1R3B, TMOD1, INTS10, DPM1, SPATA2L, STRIP2, SUMO3, PUM1, ARHGEF7, ZNF770, GDNF, PCDHGA10, CFTR, LINGO3, PLEKHA5, ITGB1BP1, GPR155,
NDRG4, DCLRE1C, DRD5, RAP2B, FNDC11, C3orf70, POLD1, MARK2, UPB1, DPY19L3, C5AR2, CEP89, GLCE, ATXN1, SEMA4B, SRD5A2, ZNRF1, BRAF, NR2C1, PDPK1, PSAPL1, MTERF1, TRANK1, C18ORF21, E2F5,
ZC3H11A, CARHSP1, OR1I1, YPEL2, MEIS2, ACBD4, C11orf52, FAR1, PPP1R9A, RMDN1, ZNF513, KISS1R, TMTC1, NR0B1, SPATS1, ARG2, TMEM131L, ACER3, DNAI1, ITGA5, SHKBP1, ARL13B, STXBP2, SPATA6, SH3GLB2,
CPPED1, CHMP2A, NGEF, ACTL6B, USP30, CCND2, GPRASP3, GADL1, CD4, ABCC12, MN1, UNC79, GRID1, TCTN3, FLJ22184, CSNK1G1, GNB5, TMTC2, TRRAP, SEMA5B, ATP2B1, SLC4A3, LRRK2, CYP3A7, CDK19,
BRMS1, DGKI, TAS2R10, SUN2, LTBR, ARHGEF9, PCDHB12, FIG4, HOXC8, DHX32, CHRNA2, TDRP, SLC35D3, SOWAHA, HPCA, MGAT4A, KHDRBS1, PDZD8, CCDC12, CIPC, CRYBB3, LRP6, TTC8, HRH3, CHTF8,
RRAGD, SLC28A3, ZNF280C, NEU3, SERPINE2, ZMYND11, PITPNM2, ASIC4, CLVS1, OTOF, ZFAT, TIAM2, SCUBE3, MEF2D, ART1, ZNF839, DGKH, RFC2, FAAP20, SLC2A13, SIM2, MB, GRIPAP1, USP12, SHB,
GCNT2, DCX, KIAA0040, PTGES, TEX46, TENM4, PDGFC, FOXO1, FILIP1, TSC2, TOMM20, KLHL10, DLG2, KIF6, RXFP2, YLPM1, JPH4, SNTG2, INCA1, CEBPD, ANXA9, AEBP2, KCTD11, SESN3, DBR1,
LCA5, ADGRB3, DGUOK, TRIM59, RIPOR2, NPAS2, RYR1, GAL3ST3, KRT15, PCDHGA9, CFAP90, SERPINB2, TCERG1L, BAIAP2, ZNF606, DCUN1D3, RNF103, SLC25A53, SBF2, TMED1, CEP63, ARL4D, BPIFC, CMC1, MSL3,
GPR149, PTPRN, NAA16, ADGRL3, JAKMIP2, ALG10, ZBED3, WDR37, ABCD1, ACY1, HLTF, TRMT61A, OPRK1, DOCK10, SLC43A3, MEFV, RGS9BP, DDX5, TIFA, OTULINL, VRK1, DOLPP1, MRTFA, TNFRSF14, ZC3H12D,
DNMBP, CSN3, PPP1CA, DSTYK, CACNA1E, UBL4B, HEXB, LRATD1, ZNRF2, DPF1, CAP1, INTS14, EPHX2, FLRT1, TTYH1, C1QTNF4, MCM3AP, CELF2, KCNT1, POLR3B, ARPC1A, QSOX2, ADD2, CYB561D1, TCP1,
IL1RAPL2, ZFYVE1, PPP1R1A, AVIL, PDE3A, DOCK2, TOX4, ALDH1B1, ZNF595, UVSSA, CYRIA, SH3GL3, MRPS33, GMNN, CPB2, CPA2, PHF21A, PPP1R26, ADSS2, KRT24, CYB5A, SREK1, CD1D, BEND7, GABRD,
DHX40, ARPP21, SPATA16, DYRK1B, CENPB, FBXL16, BTRC, GADD45B, LHX6, TWF1, ADCK1, RTP1, YRDC, OR4C45, POLR1G, TTC7A, OGA, ARPC2, USP28, ZDHHC14, HTR7, HDDC2, UGGT2, HNRNPL, DACH1,
SLC13A5, MBD3, CAMK2B, ZSCAN12, CLCA4, ITM2C, MAPK1, SLC17A8, NIN, MOB3A, TEAD4, AHRR, KLHL2, HPF1, ARGLU1, HTR2A, ADAMTS9, RUNX1T1, PMEPA1, GAL3ST2, CYLD, MAN2C1, OXTR, GUCY1B1, WFDC9,
SYNPR, SLK, IFT74, TMPRSS11A, SRRT

Low expression (366):
LOC102723899, CYP4F2, MMP8, OOSP2, ODF2, IRX4, CD36, MPI, CEP72, MAGEE2, DUSP13B, HEMK1, CD84, CDH26, HTRA2, MAPKAPK2, RNASEH1, CASP8, FANCI, FRMPD1, NMNAT1, SLURP1, CD83, TMEM150C, CEP70,
RNF130, VAMP1, GPSM3, CLK3, MARCHF1, LIG3, MIPOL1, BMP5, FBXO17, GFRAL, PRSS58, USP18, TSPO, MYL2, TERF2, SLC5A6, HFE, LAX1, PCDHB2, PNPLA3, FAM228B, VSIG10, CUBN, GZMK, CD34,
SLC38A12, CCDC89, BEND6, RASEF, G6PC3, MYOF, FBXW8, VPS26C, TAAR6, FBN1, TDP2, AIFM3, NINL, ZBTB4, ADGRV1, PSTPIP1, VGLL4, TBC1D1, SLC25A36, TMEM95, CLEC18B, EDEM2, TAS1R2, SYP, GBP6,
MMP20, EFHD2, MAST1, SOAT2, ZIC3, KRT34, ATP13A2, HYKK, AMPH, OTOS, PAK1, SYT13, CXCL6, TMEM154, LAMP1, TMED6, MANBA, PPARG, LYRM1, LRG1, ANKUB1, STXBP1, HTR2B, TMEM232, IFT81,
CLEC16A, NSUN4, NMU, AGAP3, STMN2, VSIG1, SPARCL1, TERB1, SALL4, SLC10A5, MAPK13, CCDC68, TBC1D2B, FLNB, PRR23A, TFRC, C12orf71, TTLL7, TBC1D25, IL12A, UCHL5, RBBP4, SEC11C, ARFIP1, ACRV1,
C1QTNF9B, TUBD1, PRKAA1, SLC4A8, TSEN2, DOCK9, LRRCC1, EIF2S3, NUDT5, TMEM256, SACK1H, GHSR, ANKRD13D, NCF1, C16orf90, RUSC2, MAST2, CADPS, YPEL4, RAB2B, TINAGL1, PRPS2, ATL3, ITGAD, HECW1,
SRP54, STRIP1, MAST4, APBA1, UBA2, SLC43A1, KLHDC2, DSTN, TMEM145, GLRX3, ARL11, FREM2, RNF212, TRAF2, MSANTD1, ARHGAP35, ARHGAP17, PKD2L1, CTTN, MMAA, HEATR5A, CCDC42, ARL8A, RPH3A, RORA,
HSH2D, PRELP, LRP8, HERPUD1, KNDC1, LAPTM4A, C2orf76, ENSA, SEPTIN3, ZMAT2, TMX1, NME8, CCDC136, GABBR2, HDAC1, ZCCHC2, ADAM2, GJB6, GAS6, FTH1, A4GALT, PIM3, TEKT5, ALG1, FAIM2,
ADCYAP1, PLA2G7, XPO4, ARID5B, NOP53, C5AR1, APBB1, AARD, RAN, SLC39A9, LMNTD2, CRYGS, ATP9B, OR52L1, BCL2A1, TTLL5, TAS2R13, KRT82, IDE, OCSTAMP, DNA2, ICMT, GPN1, IFTAP, BMAL1,
CDK5, INTS8, PLG, NAA50, PAQR6, RAB37, HYCC2, PLCZ1, DNAJA1, DVL3, OLFM1, ADTRP, ALDH7A1, OR52J3, STAP2, FAM234A, NCOR2, ETS1, EIF4G3, CASKIN1, USP44, F9, INA, TG, UBXN11,
NLRP2, LTB4R, KLC2, TSC22D4, MGMT, GLI2, TMPRSS11E, MEDAG, PRSS42P, NDRG3, SLC27A3, PEPD, TYMP, UGT2B7, CNOT4, IFT46, LPAR3, CBX8, TPST2, KATNB1, RBM38, OLR1, SUSD4, GJA8, IL2RA,
ZBTB6, ZNF473, BSG, KLHDC7A, FASN, CKMT2, PHYH, KLF11, SLC23A2, TBC1D12, METTL4, HPGD, FBN2, DYNC1I1, ZNF567, RBFA, MCM9, CCDC82, SPOPL, TIE1, MRO, NAP1L3, NAT2, HECTD2, CSTB,
ATAD5, TAF13, AQP11, DTX1, TAGLN2, NAALADL2, AP1G2, AHNAK2, FOXO4, MAVS, FAM185A, EDARADD, CIITA, TSTD1, ZNF790, GBF1, NELFB, KRT32, NRXN1, HERC3, ZNF48, C10orf88, ARAP1, RAB38, MYB,
COX6B1, RNF7, TSEN15, SNAP91, CLINT1, C2CD2, EHHADH, DAND5, NRN1, MRPL17, PGAP4, TMEM108, TTR, EHD3, UAP1L1, GALE, TMEM221, ADAMTSL2, SLC44A5, POLR2A, DISP2, CETN1, ANAPC7, SACK1E, ARMC3,
COA4, ECI1, OLIG3, NDUFA1, ARHGAP30, KAT8, PNMA3, BMP2K, EGFLAM, CNTLN, B3GNT4, EFEMP1, TRIM8, TMEM41A, IRGM, FOXI2

Gene list: Nucleus accumbens
A nucleus forming the floor of the caudal part of the anterior prolongation of the lateral ventricle of the brain. (BRENDA Tissue and Enzyme Source Ontology, BTO_0001862)
